BCORL1 (Homo sapiens): relations recorded in curated interaction databases

BCORL1 interacts with APEX1 (BioGRID) [PMID 34079125]; ASF1A (BioGRID) [PMID 34079125]; BAG1 (BioGRID) [PMID 33961781]; BAG2 (BioGRID) [PMID 33961781]; BAG4 (IntAct/BioGRID) [PMID 28514442, 33961781]; BCOR (BioGRID) [PMID 24981860]; BMI1 (BioGRID) [PMID 24981860]; CBX2 (BioGRID) [PMID 24981860]; CBX3 (BioGRID) [PMID 24981860]; CBX6 (BioGRID) [PMID 24981860, 33961781]; CBX8 (BioGRID) [PMID 24981860]; CENPA (BioGRID) [PMID 34079125]; COIL (BioGRID) [PMID 34079125]; CSNK2A2 (BioGRID) [PMID 24981860]; CTBP1 (IntAct/BioGRID) [PMID 17379597, 26186194, 28514442, 33961781, 35016035]; E2F6 (BioGRID) [PMID 24981860]; ELK3 (IntAct/BioGRID) [PMID 35140242]; EWSR1 (BioGRID) [PMID 24999758]; FBL (IntAct/BioGRID) [PMID 26186194, 28514442]; FBRS (BioGRID) [PMID 24981860]; H2BC10 (IntAct/BioGRID) [PMID 25281560]; H2BC21 (BioGRID) [PMID 35271311]; H2BC4 (IntAct/BioGRID) [PMID 25281560]; H2BC6 (IntAct/BioGRID) [PMID 25281560]; H2BC7 (IntAct/BioGRID) [PMID 25281560].
BCORL1 interacts with H2BC8 (IntAct/BioGRID) [PMID 25281560]; H3-3A (BioGRID) [PMID 36089195]; H3-3B (BioGRID) [PMID 36089195]; H3C1 (BioGRID) [PMID 36089195]; H3C10 (BioGRID) [PMID 36089195]; H3C11 (BioGRID) [PMID 36089195]; H3C12 (BioGRID) [PMID 36089195]; H3C2 (BioGRID) [PMID 36089195]; H3C3 (BioGRID) [PMID 36089195]; H3C4 (BioGRID) [PMID 36089195]; H3C6 (BioGRID) [PMID 36089195]; H3C7 (BioGRID) [PMID 36089195]; H3C8 (BioGRID) [PMID 36089195]; H4C1 (BioGRID) [PMID 30804502]; H4C11 (BioGRID) [PMID 30804502]; H4C12 (BioGRID) [PMID 30804502]; H4C13 (BioGRID) [PMID 30804502]; H4C14 (BioGRID) [PMID 30804502]; H4C15 (BioGRID) [PMID 30804502]; H4C16 (BioGRID) [PMID 30804502]; H4C2 (BioGRID) [PMID 30804502]; H4C3 (BioGRID) [PMID 30804502]; H4C4 (BioGRID) [PMID 30804502]; H4C5 (BioGRID) [PMID 30804502]; H4C6 (BioGRID) [PMID 30804502].
BCORL1 interacts with H4C8 (BioGRID) [PMID 30804502]; H4C9 (BioGRID) [PMID 30804502]; HDAC4 (BioGRID) [PMID 17379597]; HDAC5 (BioGRID) [PMID 17379597]; HDAC7 (BioGRID) [PMID 17379597]; HNRNPCL2 (BioGRID) [PMID 33961781]; HSPA1A (BioGRID) [PMID 33961781]; HSPA1B (BioGRID) [PMID 33961781]; HSPA7 (BioGRID) [PMID 33961781]; KDM1A (BioGRID) [PMID 34709266]; KDM2B (IntAct/BioGRID) [PMID 24981860]; KLF15 (IntAct/BioGRID) [PMID 35016035, 35140242]; KLF8 (IntAct/BioGRID) [PMID 35140242]; L3MBTL2 (BioGRID) [PMID 24981860]; LDHD (IntAct/BioGRID) [PMID 26496610]; LHX2 (IntAct/BioGRID) [PMID 35140242]; LHX6 (IntAct/BioGRID) [PMID 35140242]; MGA (BioGRID) [PMID 24981860]; MYC (BioGRID) [PMID 30415952]; NLE1 (BioGRID) [PMID 37689310]; NPM1 (BioGRID) [PMID 34079125]; NR3C1 (BioGRID) [PMID 31182584]; PARP1 (BioGRID) [PMID 34079125]; PCGF1 (IntAct/DIP/BioGRID) [PMID 22325352, 23523425, 24981860, 26687479, 27505670, 27705803 and 2 more]; PCGF2 (IntAct/BioGRID) [PMID 24981860, 28514442, 33961781].
BCORL1 interacts with PCGF3 (IntAct/DIP/BioGRID) [PMID 22325352, 23523425, 24981860, 27568929, 27705803]; PCGF5 (IntAct/BioGRID) [PMID 24981860, 27705803]; PCGF6 (IntAct/BioGRID) [PMID 24981860, 28514442, 33961781]; PHC1 (BioGRID) [PMID 24981860]; PHC2 (BioGRID) [PMID 24981860]; PHC3 (BioGRID) [PMID 24981860]; PHF21A (BioGRID) [PMID 34709266]; POLR1E (BioGRID) [PMID 34079125]; POLR1G (BioGRID) [PMID 34079125]; PRNP (BioGRID) [PMID 36543142]; RARA (BioGRID) [PMID 34079125]; RCOR1 (BioGRID) [PMID 34709266]; RING1 (IntAct/BioGRID) [PMID 24981860, 27705803]; RNF123 (BioGRID) [PMID 29676528]; RNF2 (IntAct/BioGRID) [PMID 22325352, 24457600, 24981860, 27705803]; RYBP (IntAct/BioGRID) [PMID 22325352, 24981860, 26186194, 27705803, 28514442, 33961781]; SCMH1 (BioGRID) [PMID 24981860]; SKP1 (IntAct/BioGRID) [PMID 24981860, 27705803, 33961781]; SNAPC4 (BioGRID) [PMID 33961781]; SOX7 (IntAct) [PMID 35016035]; SPANXN2 (BioGRID) [PMID 33961781]; SPDYE4 (IntAct) [PMID 35016035]; SRF (IntAct) [PMID 35016035]; TIPARP (BioGRID) [PMID 35439318]; TLE3 (BioGRID) [PMID 37689310].
BCORL1 interacts with USP7 (IntAct/BioGRID) [PMID 26496610]; VIRMA (BioGRID) [PMID 29507755]; YAF2 (IntAct/BioGRID) [PMID 22325352, 24981860, 27705803, 28514442, 33961781]; ZCCHC10 (BioGRID) [PMID 33961781]; ZNF330 (BioGRID) [PMID 34079125].
BCORL1 is in a complex with KDM2B (IntAct) [PMID 14681455, 22325352, 27568929, 33202645, 34680880]; PCGF1 (IntAct) [PMID 14681455, 22325352, 27568929, 33202645, 34680880]; RNF2 (IntAct) [PMID 14681455, 22325352, 27568929, 33202645, 34680880]; RYBP (IntAct) [PMID 14681455, 22325352, 27568929, 33202645, 34680880]; SKP1 (IntAct) [PMID 14681455, 22325352, 27568929, 33202645, 34680880].